Organism: Homo sapiens
Source: Probes & Drugs

Targets (14):
- HTR1A (5-hydroxytryptamine receptor 1A): biochemical pActivity 4.85
- HTR1F (5-hydroxytryptamine receptor 1F): biochemical pActivity 4.85
- HTR1D (5-hydroxytryptamine receptor 1D): biochemical pActivity 4.85
- HTR1B (5-hydroxytryptamine receptor 1B): biochemical pActivity 4.85
- HTR3A (5-hydroxytryptamine receptor 3A): biochemical pActivity 7.07
- HTR3B (5-hydroxytryptamine receptor 3B): biochemical pActivity 7.07
- HTR4 (5-hydroxytryptamine receptor 4): biochemical pActivity 7.07
- HTR7 (5-hydroxytryptamine receptor 7): biochemical pActivity 7.07
- HTR2B (5-hydroxytryptamine receptor 2B): biochemical pActivity 6.52
- HTR5BP (5-hydroxytryptamine receptor 5B, pseudogene): biochemical pActivity 7.07
- HTR2C (5-hydroxytryptamine receptor 2C): biochemical pActivity 6.52
- HTR2A (5-hydroxytryptamine receptor 2A): biochemical pActivity 6.52
- HTR6 (5-hydroxytryptamine receptor 6): biochemical pActivity 7.07
- HTR5A (5-hydroxytryptamine receptor 5A): biochemical pActivity 7.07

Compound: PD240311
